Pathway: Abciximab Action Pathway
Species: Mus musculus
Database: SMPDB, Enrichment Map gene sets
Identifier: SMP0000265
Note: members projected from human orthologs

Genes (2):
Itgb3, Itga2b
